PMC7346338-12885 2020 7061 MOESM1 ESM.docx-1-BRAF BRAF
Homo sapiens, Enrichr library Rummagene kinases

Study: PMC7346338
Set type: gene sets mined from supplementary tables of open-access papers
Resource: https://rummagene.com/

Genes (39):
CHEK1, CCND1, BTK, BRIP1, CCND2, EMSY, CDC73, BRCA2, CHD4, CDKN2C, CRLF2, CRKL, BRD4, BRCA1, CDKN1A, CD79B, CDK6, CDKN2A, CDK4, CCNE1, CBL, CDKN2B, CRBN, CHD2, CSF1R,
CBFB, CDK8, CDK12, CD79A, CDH1, CEBPA, CDKN1B, CIC, CREBBP, CD274, CARD11, CCND3, CHEK2, BTG1
